# regulation of thyroid hormone receptor signaling pathway

Organism: Homo sapiens
Source: Gene Ontology annotations
Aspect: biological process
Evidence codes: ISS sequence or structural similarity

Any process that modulates the frequency, rate or extent of a thyroid hormone mediated signaling pathway.

Genes annotated directly (1):
- MIR208A (microRNA 208a): involved in, ISS

Further genes annotated to more specific terms (3):
- THRA (thyroid hormone receptor alpha)
- RXRA (retinoid X receptor alpha)
- THRB (thyroid hormone receptor beta)

Identifier: GO:0002155
Synonyms: regulation of thyroid hormone mediated signaling pathway; regulation of thyroid hormone mediated signalling pathway
Parent terms: is a regulation of intracellular signal transduction
Regulates: regulates thyroid hormone receptor signaling pathway
Child terms with annotated genes: positive regulation of thyroid hormone receptor signaling pathway (3)
